BL2249 (HPS5)
Homo sapiens, Harmonizome dataset NURSA Protein Complexes

Set type: protein complex
Association: protein-protein complex associations by identification of protein in complex recovered using IP-MS
Measurement: protein complex by immuno-precipitation followed by mass spectrometry

Genes (129):
ACTB, ACTC1, AHNAK, ANXA2, ARFGAP2, ARHGEF2, B3GLCT, BAG6, C4A, C4B, CCT2, CCT3, CCT4, CCT6A, CCT7, CCT8, CDK5RAP2, CKAP5, CLASP1, CLASP2, CLINT1, CNOT1, CNOT10, CNOT11, CNOT12,
CNOT2, CNOT3, CNOT7, CNOT9, CTNND1, CUL5, DCD, DDIT4, DDX3Y, DDX5, DIAPH1, DIAPH3, DLAT, DLST, DNM2, DSP, EEF1A1, EEF1A2, EIF4A2, EIF4A3, EIF4G1, EPRS1, ETS2, FHL3, GALNT5,
GIGYF2, GTF2I, HNRNPK, HNRNPU, HPS5, HSP90AA1, HSP90AB1, HSP90B1, HSPA1A, HSPA1B, HSPA1L, HSPA5, HSPA6, HSPA8, HSPB1, IQGAP1, KIF11, KIF14, LARS1, LYRM2, MAGED2, MKI67, MYH9, NPM1, NUP58,
PATL1, PCBP1, PCBP2, PDE4DIP, PDHX, PDXDC1, PFKP, PKP3, PRKAR2A, PRKAR2B, PSME3, PUM1, PUM2, RACGAP1, RAVER1, RFC4, RIC8A, RIN1, RPL7, RPS27A, RRM2, RRN3, RUVBL2, SAR1A, SCYL2,
SEC16A, SEPTIN9, SFPQ, SPAG5, STAT6, TANC1, TLR5, TOP2A, TPR, TRIM21, TRIML2, TRIP13, TTK, TUBA1B, TUBA1C, TUBA3E, TUBA4A, TUBB, TUBB2A, TUBB4B, TUBB6, UBAP2L, UBQLN4, USO1, VIM,
VPS52, XPO1, ZBTB33, ZW10
